Organism: Homo sapiens
Source: miEAA, miRPathDB Reactome mature

microRNAs (4):
- hsa-miR-5692c
- hsa-miR-224-5p
- hsa-miR-5692b
- hsa-miR-369-3p

microRNA set: Nef and signal transduction
